microRNA: hsa-miR-557
Species: Homo sapiens
Database: DIANA-TarBase v9

Targets supported by PAR-CLIP (121):
ABCE1, ADD2, AKIRIN1, ALPL, ANKRD50, ARF4, ARHGAP21, ARIH1, BCL9L, C4B, CALU, CASZ1, CCN1, CDC42, CELF1, CENPS, CLTC, CNEP1R1, CNOT1, COL9A1, COPS6, DAPK1, DCAF6, DCTN1, DNAH11,
DNAJB6, DSC2, DUSP5, DVL3, E2F3, EDA2R, EFR3B, ENSG00000173366, ERI1, ETV5, EVI5, FAABTP, FER, FLT4, FMR1, GGNBP2, GJB6, GMPS, GTF2A1, H1-2, H2BC6, HIF1A, HIVEP1, HYKK, IGF2BP2,
KAT7, KIF5B, KMT2C, KMT5B, LITAF, LOC128125822, LRATD2, LRRC58, LRRN1, MAPK8, MARCHF6, MARF1, MDM2, MIDN, MLH3, NCOA1, NHLRC3, NRG1, NUFIP2, PCGF3, PES1, PHF10, PIK3C3, PMM2, PNMA3,
PODXL, PPP1R2, PRKAA1, PRP4K, PTGR2, QKI, RAD23B, RBM39, RC3H2, RTF1, SACS, SAV1, SELENOT, SETD1B, SGSH, SH3BP4, SHISA6, SLC39A10, SLC7A1, SMAD4, SOCS2, SOX11, SURF1, SUV39H2, SYAP1,
TLR9, TOP2B, TRIP12, UBE2G1, UBE4B, UBTD2, UGP2, USP7, VCL, VEZF1, VPS13A, WEE1, YOD1, ZBTB34, ZC3H12C, ZC3H15, ZFTA, ZNF148, ZNF254, ZNF681, ZNF85
